Organism: Gallus gallus
Source: Gene Ontology annotations
Aspect: molecular function
Evidence codes: IBA biological aspect of ancestor; IEA electronic annotation

Genes annotated directly (2):
- ASPH (aspartate beta-hydroxylase): enables, IEA; IBA
- HIF1AN (hypoxia inducible factor 1 alpha subunit inhibitor): enables, IEA

GO term: peptidyl-aspartic acid 3-dioxygenase activity
Catalysis of the reaction: protein L-aspartate + 2-oxoglutarate + O2 = protein 3-hydroxy-L-aspartate + succinate + CO2.
Identifier: GO:0062101
Synonyms: peptide-aspartate beta-dioxygenase activity
Parent terms: is a 2-oxoglutarate-dependent dioxygenase activity; is a catalytic activity, acting on a protein
